Organism: Homo sapiens
Source: ChEA3 tissue library, endocrine glands
Content: genes co-expressed with the factor in samples of this tissue

Co-expressed genes (300):
RBM11 IFT54 PTPRA AIMP1 CASC3 GORASP2 GSTM4 DROSHA RTF2 ING4 CCDC47 AAMP HNRNPDL HNRNPUL2-BSCL2 KEAP1 TRAPPC13 MAT2B SELENOV PARN BECN1 RNF167 STK25 SLC35B3 DDX46 TECTA
NSMCE4A GOLGA5 TAB1 PRUNE1 FIP1L1 SLC30A9 RAP1A VPS26A SEC24C SMARCA5 C6orf62 CRYZ PTPMT1 TMEM59 VMA22 FBXL5 RMP64 RAB1A DBNL PRRG2 PDIA6 CTPS2 CSDE1 PCDH19 DDX23
CNDP2 ZNF223 ZNF30 SLC35D2 SLC29A2 RIBC1 CCDC61 C11orf52 PLCD4 DDRGK1 PGD ZDHHC1 CMTR1 DYRK1B PIGO ZNF76 ZBTB14 SEC23B ZNF777 THRAP3 CNOT6 ARHGEF11 RPS16 MIR1199 CBLL1
PACSIN2 TRPC4AP SH3GL1P3 VPS26B GTF2A1 KLHDC9 SERPINB1 CCNC RBM17 FUBP3 TDRD7 ILDR1 CANX VPS16 TSTD2 CIRBP ADHFE1 SLC25A3 SLC25A12 YWHAB PPP3CB FUS HMGN5 DBNDD2 LRRC23
CATSPER3 PARL ZNF182 CTBS SPEF1 ODAM ALKBH3 NMI HSF2BP ARPC4-TTLL3 ZFP2 GOSR2 AMD1P3 EIF2B4 RCBTB2 SNX4 PNPLA4 APOBEC3H C9orf43 ZNF229 NUDT12 WNK2 DDX41 CD1D NAA20
RHOA SPATA9 GLE1 AC008074.1 DCTN2 MBD2 ART5 SMARCC1 SNRNP200 DDX54 RP1-130H16.18 ALKBH2 LYPLAL1 SLC2A9 AATF DYNC1I1 PARD6A PABIR2 PPM1M WBP2 CAST SPINK5 VDAC3 KLHL12 OSBPL11
ZMYND11 DHRS13 USP11 CCDC25 ZFP69 RSPH1 ANKDD1B AURKC STS SECTM1 EWSR1 AC002310.11 FNTB USP39 SHMT1 EFNA3 RASGEF1C IMPACT LARP7 GAL3ST1 PROC MIOS MORN1 CTD-2027I19.2 GSTM1
HERC6 ELMO2 SF3B2 SSRP1 RAB14 RGS14 CRHR2 MYH15 DCAF5 RBAK SH2D2A UPF2 SBK3 GDF10 PHF14 CYP3A7-CYP3A51P UBA3 C1orf54 WDR37 CALCOCO1 GTF2F1 GATD3 IRX6 PRPF6 ASGR2
VPS36 TMX2 CAPZB RNF123 VIP ALDH3A1 ME1 CTC-260E6.2 RP5-874C20.8 NUDT16L2P OPN4 TTC21A NOAZFP IL11RA RP11-296A16.1 SACM1L CUTC CLNS1A CCDC9 PPIB MAP7D1 MTNAP1 SH2D4B DHX16 SLC26A9
RP11-443P15.2 GLRA4 NDST2 SETD3 HS3ST6 CNTN3 TBX22 CFAP61 NAA80 BFSP1 THPO HHEX CACNG6 ZKSCAN8P1 PMF1-BGLAP TTC13 CCAR2 MARF1 SAFB DBX2 TRA2A TRIM8 RAD23A PHOSPHO2 ADAP1
RP11-578F21.6 TSKS TNNT1 TTLL10 DHX40 CBLC DRC4 CPQ SKAP1 CTD-2026G22.1 RP3-369A17.6 MMP27 MDH1B TRIP4 GTF3C3 ABLIM2 CNNM3 C1orf87 MYL2 CES1P1 FES SNX17 TNNT3 FAM114A2 THSD7B
TBC1D10A HDAC3 SFTPD XPNPEP2 PHF21A SLN RCAN2 TRMT1L WASHC3 DRC10 UFSP2 MSL3 SEC62 RNF130 CHD3 ZC3H13 RP11-169K16.8 RASL10A UBE2Q1 BRD3 CLEC5A TMEM87A ATG4A MPPE1 PPP1R12C

Transcription factor: TFCP2 (transcription factor CP2)
